Base Excision Repair
Homo sapiens, Harmonizome dataset Reactome Pathways 2024

Link: https://reactome.org/PathwayBrowser/#/R-HSA-73884
Set type: pathway
Association: protein-pathway associations from curated pathways
Measurement: association by literature curation

Genes (71):
- NEIL2 (nei like DNA glycosylase 2)
- POT1 (protection of telomeres 1)
- H2AC14 (H2A clustered histone 14)
- POLE4 (DNA polymerase epsilon 4, accessory subunit)
- POLD4 (DNA polymerase delta 4, accessory subunit)
- RPA1 (replication protein A1)
- H2AX (H2A.X variant histone)
- POLE3 (DNA polymerase epsilon 3, accessory subunit)
- H2AC6 (H2A clustered histone 6)
- H2AJ (H2A.J histone)
- RFC5 (replication factor C subunit 5)
- H2BC21 (H2B clustered histone 21)
- MBD4 (methyl-CpG binding domain 4, DNA glycosylase)
- H2AC20 (H2A clustered histone 20)
- NTHL1 (nth like DNA glycosylase 1)
- H2BC11 (H2B clustered histone 11)
- POLD3 (DNA polymerase delta 3, accessory subunit)
- UNG (uracil DNA glycosylase)
- H2AC18 (H2A clustered histone 18)
- POLE2 (DNA polymerase epsilon 2, accessory subunit)
- H2BC1 (H2B clustered histone 1)
- H2AC7 (H2A clustered histone 7)
- ACD (ACD shelterin complex subunit and telomerase recruitment factor)
- PCNA (proliferating cell nuclear antigen)
- H3-4 (H3.4 histone, cluster member)
- RFC4 (replication factor C subunit 4)
- H2BC12 (H2B clustered histone 12)
- H2BC15 (H2B clustered histone 15)
- POLD1 (DNA polymerase delta 1, catalytic subunit)
- ADPRS (ADP-ribosylserine hydrolase)
- H2BC12L (H2B clustered histone 12 like)
- H2BC5 (H2B clustered histone 5)
- RPA2 (replication protein A2)
- APEX1 (apurinic/apyrimidinic endodeoxyribonuclease 1)
- H2AZ2 (H2A.Z variant histone 2)
- LIG3 (DNA ligase 3)
- PNKP (polynucleotide kinase 3'-phosphatase)
- RFC2 (replication factor C subunit 2)
- H2BC26 (H2B clustered histone 26)
- TERF2 (telomeric repeat binding factor 2)
- TINF2 (TERF1 interacting nuclear factor 2)
- H2BC9 (H2B clustered histone 9)
- SMUG1 (single-strand-selective monofunctional uracil-DNA glycosylase 1)
- FEN1 (flap structure-specific endonuclease 1)
- H2BC14 (H2B clustered histone 14)
- MPG (N-methylpurine DNA glycosylase)
- PARP2 (poly(ADP-ribose) polymerase 2)
- MUTYH (mutY DNA glycosylase)
- H4C1 (H4 clustered histone 1)
- POLB (DNA polymerase beta)
- PARG (poly(ADP-ribose) glycohydrolase)
- TERF2IP (TERF2 interacting protein)
- POLE (DNA polymerase epsilon, catalytic subunit)
- NEIL1 (nei like DNA glycosylase 1)
- POLD2 (DNA polymerase delta 2, accessory subunit)
- XRCC1 (X-ray repair cross complementing 1)
- H2AC4 (H2A clustered histone 4)
- H2BC3 (H2B clustered histone 3)
- TDG (thymine DNA glycosylase)
- OGG1 (8-oxoguanine DNA glycosylase)
- RFC3 (replication factor C subunit 3)
- RFC1 (replication factor C subunit 1)
- H2BC13 (H2B clustered histone 13)
- NEIL3 (nei like DNA glycosylase 3)
- RPA3 (replication protein A3)
- LIG1 (DNA ligase 1)
- H2AB1 (H2A.B variant histone 1)
- H2BC4 (H2B clustered histone 4)
- TERF1 (telomeric repeat binding factor 1)
- PARP1 (poly(ADP-ribose) polymerase 1)
- H2BC17 (H2B clustered histone 17)
